Organism: Macaca mulatta
Source: Gene Ontology annotations
Aspect: molecular function
Evidence codes: IEA electronic annotation

Genes annotated directly (1):
- NAGK (N-acetylglucosamine kinase): enables, IEA

GO term: muramyl dipeptide kinase activity
Catalysis of the reaction: ATP + muramyl dipeptide = ADP + H+ + 6-O-phospho-muramyl dipeptide.
Identifier: GO:0160047
Parent terms: is a kinase activity
